microRNA set: MKRN1
Species: Homo sapiens
Database: miEAA, NPInter mature

microRNAs (29):
- hsa-miR-195-3p
- hsa-miR-4269
- hsa-miR-196b-3p
- hsa-miR-1911-3p
- hsa-miR-621
- hsa-miR-185-3p
- hsa-miR-499a-3p
- hsa-miR-330-3p
- hsa-miR-16-1-3p
- hsa-miR-548u
- hsa-miR-4306
- hsa-miR-626
- hsa-miR-619-3p
- hsa-miR-1226-3p
- hsa-miR-549a-3p
- hsa-miR-219a-1-3p
- hsa-miR-4254
- hsa-miR-196a-3p
- hsa-miR-765
- hsa-miR-3065-3p
- hsa-miR-3150a-3p
- hsa-miR-410-3p
- hsa-miR-4311
- hsa-miR-922
- hsa-miR-1827
- hsa-miR-3135a
- hsa-miR-3152-3p
- hsa-miR-574-3p
- hsa-miR-424-3p
